GO term: DNA-(apurinic or apyrimidinic site) endonuclease activity
Species: Gallus gallus
Database: Gene Ontology annotations
Description: Catalysis of the cleavage of the C-O-P bond in the AP site created when DNA glycosylase removes a damaged base, involved in the DNA base excision repair pathway (BER).
Identifier: GO:0003906
Synonyms: abasic deoxyendoribonuclease activity; AP deoxyendoribonuclease activity; apurinic deoxyendoribonuclease activity; apurinic/apyrimidinic endodeoxyribonuclease activity; apyrimidinic deoxyendoribonuclease activity; deoxyribonuclease (apurinic or apyrimidinic) activity
Parent terms: is a DNA endonuclease activity
Child terms with annotated genes: class I DNA-(apurinic or apyrimidinic site) endonuclease activity (10)
Aspect: molecular function
Evidence codes: IBA biological aspect of ancestor; IEA electronic annotation; ISS sequence or structural similarity

Genes annotated directly (1):
- NEIL2 (nei like DNA glycosylase 2): enables, IEA

Genes annotated directly: enables, IEA; IBA (4):
APLF, NEIL1, NEIL3, NTHL1

Shown not to apply (1):
- HMCES (5-hydroxymethylcytosine binding, ES cell specific): enables, ISS

Further genes annotated to more specific terms (6):
- XRCC6 (X-ray repair cross complementing 6)
- XRCC5 (X-ray repair cross complementing 5)
- OGG1 (8-oxoguanine DNA glycosylase)
- RPS3 (ribosomal protein S3)
- POLB (DNA polymerase beta)
- ALKBH1 (alkB homolog 1, histone H2A dioxygenase)
